# CHD2 (chromodomain helicase DNA binding protein 2) (part 1 of 5)

Organism: Homo sapiens
Source: GTRD 20.06
Method: at least one ChIP-seq meta-cluster of the factor in the promoter, -1000 to +100 bp from the transcription start site

Bound genes (15595):
A1BG A1BG-AS1 A2M-AS1 AAAS AACS AADAT AAGAB AAK1 AAMDC AAMP AANAT AAR2 AARS1 AARS2 AARSD1 AASDH AASDHPPT AASS AATBC AATF ABAT ABCA1 ABCA10 ABCA11P ABCA12
ABCA15P ABCA17P ABCA3 ABCA4 ABCA6 ABCA7 ABCB10 ABCB6 ABCB7 ABCB8 ABCB9 ABCC10 ABCC11 ABCC12 ABCC3 ABCC5 ABCC5-AS1 ABCD1 ABCD3 ABCD4 ABCE1 ABCF1 ABCF2 ABCF3 ABCG1
ABHD10 ABHD11 ABHD12 ABHD13 ABHD14A ABHD14A-ACY1 ABHD14B ABHD16A ABHD17A ABHD17B ABHD18 ABHD2 ABHD3 ABHD5 ABHD6 ABHD8 ABI1 ABI2 ABITRAM ABL1 ABLIM1 ABLIM2 ABLIM3 ABR ABRAXAS2
ABT1 ABTB1 ABTB2 AC000035.1 AC001226.1 AC002310.2 AC002310.4 AC002456.1 AC002470.1 AC003092.1 AC003991.1 AC004069.1 AC004156.1 AC004233.1 AC004233.2 AC004466.2 AC004551.1 AC004771.3 AC004771.4 AC004803.1 AC004825.2 AC004839.2 AC004870.2 AC004895.1 AC004908.2
AC005229.4 AC005256.1 AC005288.1 AC005291.2 AC005332.1 AC005332.4 AC005523.1 AC005537.1 AC005586.2 AC005606.2 AC005625.1 AC005696.1 AC005736.2 AC005746.1 AC005757.1 AC005759.1 AC005786.2 AC005828.3 AC005828.4 AC005837.4 AC005920.1 AC005920.3 AC005972.1 AC005972.3 AC006026.3
AC006058.3 AC006115.1 AC006116.5 AC006213.2 AC006238.1 AC006299.1 AC006449.6 AC006450.1 AC006483.2 AC006511.4 AC006581.1 AC007250.1 AC007637.1 AC007639.1 AC007656.2 AC007663.3 AC007728.3 AC007834.1 AC007881.3 AC007950.2 AC007952.4 AC007991.3 AC008063.2 AC008115.1 AC008147.1
AC008164.1 AC008280.3 AC008403.3 AC008406.3 AC008429.3 AC008438.2 AC008443.3 AC008443.4 AC008522.1 AC008572.1 AC008608.2 AC008622.2 AC008667.3 AC008667.4 AC008676.1 AC008686.1 AC008734.2 AC008735.2 AC008738.1 AC008750.5 AC008763.1 AC008764.6 AC008840.1 AC008875.1 AC008897.2
AC009041.1 AC009093.4 AC009097.4 AC009118.2 AC009126.1 AC009133.2 AC009133.4 AC009139.1 AC009163.7 AC009309.1 AC009509.2 AC009560.1 AC009812.1 AC009961.1 AC010163.1 AC010198.1 AC010223.1 AC010271.2 AC010280.1 AC010319.3 AC010319.5 AC010327.5 AC010336.1 AC010487.3 AC010504.1
AC010654.1 AC010719.1 AC010761.2 AC010761.5 AC010761.6 AC010768.2 AC010768.4 AC010907.2 AC010969.1 AC010997.3 AC010997.5 AC011005.4 AC011369.1 AC011374.1 AC011389.2 AC011445.2 AC011450.1 AC011455.1 AC011466.3 AC011468.5 AC011472.3 AC011473.3 AC011481.1 AC011495.3 AC011498.1
AC011500.3 AC011601.1 AC011731.1 AC011815.1 AC012065.1 AC012307.1 AC012313.7 AC012313.9 AC012358.3 AC012368.1 AC012485.1 AC012508.1 AC012531.1 AC012615.1 AC012615.4 AC013394.1 AC013565.3 AC013726.1 AC015726.1 AC015726.2 AC015795.1 AC015802.4 AC015802.5 AC015813.1 AC015813.4
AC015849.2 AC015871.4 AC015878.2 AC015912.3 AC015936.2 AC015967.1 AC016027.1 AC016257.1 AC016383.1 AC016405.2 AC016526.4 AC016556.1 AC016700.3 AC016738.1 AC016773.1 AC016831.1 AC016876.3 AC017083.1 AC017100.1 AC017104.3 AC018521.3 AC018521.4 AC018558.2 AC018653.1 AC018653.3
AC018761.2 AC018926.2 AC019131.1 AC020558.1 AC020659.2 AC020765.2 AC020910.5 AC020922.4 AC020978.4 AC020978.5 AC021016.3 AC021351.1 AC021594.2 AC022007.1 AC022098.2 AC022098.4 AC022146.2 AC022154.1 AC022182.1 AC022201.2 AC022364.1 AC022509.4 AC022537.1 AC022613.2 AC022784.3
AC022884.1 AC022916.1 AC023137.1 AC023300.1 AC023389.1 AC023421.2 AC023509.3 AC023790.2 AC024267.3 AC024267.6 AC024575.1 AC025031.4 AC025165.4 AC025262.1 AC025283.2 AC025287.2 AC025580.3 AC025766.1 AC026124.2 AC026191.1 AC026202.2 AC026316.2 AC026458.2 AC026471.4 AC026691.1
AC026785.3 AC026803.2 AC026954.3 AC027031.2 AC027045.2 AC027307.1 AC027449.1 AC027514.1 AC027601.3 AC027644.3 AC027682.6 AC034102.3 AC034206.1 AC034223.1 AC040170.1 AC048341.2 AC051619.6 AC051619.8 AC053503.5 AC060809.1 AC063977.6 AC064801.1 AC064807.3 AC064836.3 AC067930.1
AC068025.1 AC068196.1 AC068205.2 AC068413.1 AC068418.1 AC068473.5 AC068580.1 AC068675.1 AC068724.1 AC068831.6 AC068987.2 AC069148.1 AC069185.1 AC069213.1 AC072062.1 AC073046.1 AC073050.1 AC073263.2 AC073283.2 AC073314.1 AC073323.1 AC073389.1 AC073842.2 AC073896.4 AC073957.1
AC074011.1 AC074032.1 AC074044.1 AC074050.2 AC074194.1 AC074212.1 AC074286.1 AC078802.1 AC078846.1 AC078850.2 AC078880.2 AC079305.1 AC079305.3 AC079313.2 AC079447.1 AC079610.1 AC079766.1 AC079793.1 AC079834.2 AC080013.5 AC080129.1 AC083843.2 AC083862.2 AC083880.1 AC084018.2
AC084082.1 AC084125.1 AC084398.2 AC084864.1 AC084871.1 AC087239.1 AC087500.2 AC087521.1 AC087521.3 AC087623.2 AC087623.3 AC087752.3 AC090115.1 AC090360.1 AC090506.1 AC090527.3 AC090589.2 AC090607.5 AC090617.1 AC090826.2 AC090844.2 AC091045.1 AC091212.1 AC091271.1 AC091614.1
AC091965.1 AC092067.1 AC092117.1 AC092119.2 AC092119.3 AC092143.2 AC092171.4 AC092279.1 AC092295.1 AC092327.2 AC092354.1 AC092468.1 AC092535.4 AC092634.4 AC092675.1 AC092720.1 AC092807.3 AC092839.2 AC092944.1 AC092958.2 AC093249.2 AC093503.1 AC093512.1 AC093620.1 AC093732.1
AC093904.1 AC096920.1 AC097532.2 AC097724.1 AC098850.2 AC098934.4 AC099343.2 AC099508.1 AC099524.1 AC099541.1 AC099788.1 AC100778.3 AC100791.1 AC100793.2 AC100801.1 AC100830.2 AC100835.1 AC100871.2 AC102941.1 AC103591.3 AC103724.3 AC103952.1 AC104123.1 AC104564.2 AC104564.3
AC104564.4 AC104662.2 AC104985.2 AC105020.6 AC105094.1 AC105105.1 AC105137.2 AC105935.1 AC106028.2 AC106037.3 AC106739.1 AC106874.1 AC108134.2 AC108136.1 AC108142.1 AC108463.2 AC108516.1 AC110285.5 AC110285.6 AC110769.2 AC111152.2 AC111182.1 AC112219.2 AC112220.2 AC112236.2
AC112721.2 AC112907.3 AC113391.2 AC114271.1 AC114401.1 AC114488.3 AC114803.1 AC114956.1 AC115102.1 AC115618.1 AC116021.1 AC116025.2 AC117394.2 AC117473.1 AC118553.1 AC118658.1 AC118754.2 AC118755.2 AC119396.1 AC119677.1 AC120024.1 AC120498.9 AC121338.1 AC121761.2 AC121764.1
AC123595.2 AC123912.1 AC124067.1 AC124276.1 AC125494.1 AC125603.3 AC125611.3 AC126763.1 AC127002.2 AC127024.2 AC129492.2 AC131212.1 AC131235.3 AC132872.1 AC132872.3 AC133065.1 AC133106.1 AC133550.3 AC133552.5 AC133919.2 AC134043.2 AC134312.1 AC134312.6 AC134349.1 AC134682.1
AC134772.1 AC135048.3 AC135050.5 AC135178.4 AC137590.2 AC137630.3 AC138207.4 AC139149.1 AC139530.1 AC142472.1 AC144450.1 AC145207.2 AC145207.7 AC145285.3 AC145285.6 AC147067.1 AC211433.2 AC211476.2 AC231533.1 AC233728.1 AC233992.1 AC233992.3 AC239799.1 AC242426.2 AC242426.3
AC243571.2 AC243585.2 AC245014.1 AC245014.3 AC245041.2 AC245052.1 AC245140.2 AC246787.2 AC254629.1 AC254633.1 ACAA1 ACAA2 ACACA ACACB ACAD10 ACAD11 ACAD8 ACAD9 ACADM ACADSB ACADVL ACAP1 ACAP2 ACAP3 ACAT1
ACAT2 ACBD3 ACBD4 ACBD5 ACBD7 ACCS ACD ACER2 ACER3 ACIN1 ACKR2 ACKR3 ACLY ACO1 ACO2 ACOT11 ACOT13 ACOT2 ACOT7 ACOT8 ACOT9 ACOX1 ACOX2 ACOX3 ACP1
ACP2 ACP3 ACP5 ACP6 ACP7 ACSF2 ACSF3 ACSL3 ACSL6 ACSS1 ACSS2 ACSS3 ACTA2 ACTB ACTG1 ACTG1P25 ACTL6A ACTL6B ACTMAP ACTN1 ACTN1-DT ACTN3 ACTN4 ACTR10 ACTR1A
ACTR1B ACTR2 ACTR3 ACTR3B ACTR3C ACTR5 ACTR6 ACTR8 ACVR1 ACVR1B ACVR1C ACVR2A ACVR2B ACVRL1 ACY1 ACYP1 ACYP2 AD000671.3 ADAD2 ADAM10 ADAM11 ADAM15 ADAM17 ADAM18 ADAM22
ADAM28 ADAM9 ADAMTS1 ADAMTS17 ADAMTS19 ADAMTS3 ADAMTS6 ADAMTS7 ADAMTS7P4 ADAMTSL1 ADAMTSL4 ADAMTSL5 ADAP1 ADAP2 ADAR ADARB1 ADARB2 ADAT1 ADAT2 ADAT3 ADCK1 ADCK5 ADCY10 ADCY10P1 ADCY6
ADCY6-DT ADCY7 ADD1 ADD2 ADD3 ADGRA2 ADGRA3 ADGRB2 ADGRB3 ADGRD1 ADGRE1 ADGRE3 ADGRE5 ADGRF3 ADGRG1 ADGRG3 ADGRL1 ADGRL1-AS1 ADHFE1 ADIPOR1 ADIPOR2 ADISSP ADK ADM ADNP
ADNP-AS1 ADNP2 ADO ADORA2A-AS1 ADPGK ADPGK-AS1 ADPRHL1 ADPRM ADPRS ADRA1A ADRB1 ADRM1 ADSL ADSS2 ADTRP AEBP2 AEN AF111167.1 AF111169.2 AF124730.1 AF127936.1 AF129075.2 AF129408.1 AF131215.2 AFAP1-AS1
AFAP1L1 AFF1 AFF4 AFF4-DT AFG1L AFG2A AFG2B AFG3L1P AFG3L2 AFMID AFTPH AGA AGAP1 AGAP1-IT1 AGAP2 AGAP3 AGBL2 AGBL3 AGBL5 AGBL5-AS1 AGER AGFG1 AGFG2 AGGF1 AGK
AGK-DT AGL AGMAT AGO1 AGO2 AGO3 AGPAT1 AGPAT3 AGPAT4 AGPAT5 AGPS AGPS-DT AGRN AGT AGTPBP1 AHCTF1 AHCY AHCYL1 AHCYL2 AHDC1 AHI1 AHI1-DT AHNAK AHNAK2 AHRR
AHSA1 AHSA2P AIDA AIF1 AIF1L AIFM1 AIG1 AIMP2 AIP AIRIM AJM1 AJUBA AK1 AK2 AK3 AK4 AK6 AK7 AK9 AKAP1 AKAP1-DT AKAP10 AKAP11 AKAP13 AKAP17A
AKAP19 AKAP3 AKAP5 AKAP7 AKAP8 AKAP8L AKAP9 AKIP1 AKIRIN1 AKIRIN2 AKNA AKNAD1 AKR1A1 AKR1B1 AKR1C3 AKR1D1 AKR1E2 AKR7A2 AKT1S1 AKT2 AKT3 AKTIP AL008635.1 AL008718.2 AL008721.2
AL009181.1 AL020996.1 AL020997.2 AL021878.2 AL022157.1 AL022313.2 AL022315.1 AL022323.2 AL022396.1 AL023803.3 AL023806.1 AL023881.1 AL031123.2 AL031280.1 AL031432.3 AL031665.2 AL031848.1 AL031848.2 AL033379.1 AL033504.1 AL033528.2 AL034428.1 AL034548.1 AL035420.3 AL035427.1
AL035701.1 AL049569.1 AL049597.2 AL049780.2 AL049796.1 AL049840.4 AL050403.2 AL078612.1 AL080276.2 AL109614.1 AL109811.4 AL109945.1 AL117332.1 AL117335.1 AL118558.3 AL121583.1 AL121672.1 AL121761.1 AL121829.2 AL121845.4 AL121890.5 AL121906.1 AL121985.1 AL122125.1 AL132712.1
AL132801.1 AL132857.1 AL133343.1 AL133372.2 AL133410.1 AL133467.2 AL133551.1 AL135818.1 AL135818.2 AL135905.1 AL136131.3 AL136301.1 AL136307.1 AL136309.4 AL136982.7 AL137060.3 AL137802.2 AL137856.1 AL138762.1 AL138831.1 AL138831.2 AL138885.2 AL138895.1 AL138966.2 AL139035.1
AL139142.1 AL139246.5 AL139286.2 AL139288.1 AL139384.2 AL139412.1 AL139424.1 AL157400.5 AL157813.1 AL157831.2 AL157904.1 AL158055.1 AL158152.2 AL158801.3 AL158817.1 AL158832.1 AL158835.2 AL160004.1 AL160271.2 AL160291.1 AL160313.1 AL160408.3 AL160408.4 AL161640.1 AL161669.3
AL161729.1 AL161729.2 AL161756.1 AL161772.1 AL161937.1 AL162171.1 AL162231.2 AL162258.2 AL162311.3 AL162386.2 AL162497.1 AL162591.2 AL162595.2 AL162713.1 AL162726.1 AL163953.1 AL353622.2 AL353708.1 AL353708.3 AL353771.1 AL353801.3 AL353803.4 AL354919.2 AL355001.2 AL355075.4
AL355297.2 AL355803.1 AL355994.3 AL356441.1 AL356488.2 AL356859.1 AL357314.1 AL358472.4 AL358473.1 AL358790.1 AL358933.1 AL359397.1 AL359710.1 AL359711.2 AL359878.1 AL360012.1 AL360268.1 AL360270.3 AL365273.1 AL365295.1 AL390066.1 AL390195.1 AL390816.1 AL391069.3 AL391863.2
AL392046.1 AL392083.1 AL442128.2 AL445685.1 AL449266.1 AL449423.1 AL450344.3 AL451042.1 AL451085.1 AL451137.2 AL512380.2 AL512506.1 AL512598.1 AL512625.2 AL513211.1 AL513314.1 AL513320.1 AL583722.2 AL590666.1 AL590666.3 AL590705.1 AL590714.1 AL590787.1 AL591222.1 AL592431.1
AL592431.2 AL592494.2 AL596094.1 AL596244.1 AL627171.1 AL645608.1 AL645608.8 AL645939.4 AL645941.1 AL662844.4 AL669970.2 AL691403.2 AL691482.3 AL731577.2 AL732314.6 ALAD ALAS1 ALCAM ALDH16A1 ALDH1A2 ALDH1A3 ALDH1A3-AS1 ALDH1B1 ALDH1L1 ALDH2
ALDH3A2 ALDH3B1 ALDH4A1 ALDH5A1 ALDH6A1 ALDH7A1 ALDOA ALDOC ALG1 ALG10 ALG10B ALG11 ALG12 ALG13 ALG14 ALG1L1P ALG1L9P ALG2 ALG3 ALG5 ALG6 ALG8 ALG9 ALKBH1 ALKBH2
ALKBH3 ALKBH3-AS1 ALKBH4 ALKBH5 ALKBH6 ALKBH7 ALKBH8 ALMS1 ALOX12B ALOX5AP ALOXE3 ALPK2-AS1 ALPL ALPP ALS2 ALS2CL ALX1 ALYREF AMACR AMBP AMBRA1 AMD1 AMDHD1 AMDHD2 AMER1
AMFR AMHR2 AMIGO2 AMN AMN1 AMN1-AS1 AMOT AMOTL1 AMPD2 AMPD3 AMZ1 AMZ2 AMZ2P1 ANAPC1 ANAPC10 ANAPC11 ANAPC13 ANAPC15 ANAPC16 ANAPC2 ANAPC4 ANAPC5 ANG ANGEL1 ANGEL2
ANK1 ANK2 ANKAR ANKEF1 ANKFN1 ANKFY1 ANKH ANKHD1 ANKHD1-DT ANKHD1-EIF4EBP3 ANKIB1 ANKMY1 ANKRA2 ANKRD1 ANKRD10 ANKRD11 ANKRD11-AS2 ANKRD12 ANKRD13A ANKRD13B ANKRD13C ANKRD13C-DT ANKRD13D ANKRD16 ANKRD17
ANKRD17-DT ANKRD18B ANKRD19P ANKRD2 ANKRD23 ANKRD24 ANKRD26 ANKRD27 ANKRD28 ANKRD33BP1 ANKRD34A ANKRD36 ANKRD36B ANKRD37 ANKRD39 ANKRD40 ANKRD42 ANKRD42-DT ANKRD44 ANKRD46 ANKRD49 ANKRD50 ANKRD54 ANKRD6 ANKRD9
ANKS1A ANKS3 ANKS6 ANKZF1 ANLN ANO10 ANO3 ANO6 ANO8 ANP32A ANP32B ANP32E ANPEP ANTKMT ANTXR1 ANXA1 ANXA11 ANXA2 ANXA2R ANXA2R-AS1 ANXA4 ANXA5 ANXA6 ANXA7 ANXA9
AOAH AOC1 AOPEP AOX1 AP000233.1 AP000317.1 AP000347.2 AP000350.5 AP000424.2 AP000547.3 AP000640.1 AP000757.2 AP000769.2 AP000777.1 AP000781.1 AP000786.1 AP000821.1 AP000864.1 AP000894.4 AP000936.1 AP001025.1 AP001062.2 AP001107.5 AP001160.2 AP001160.3
AP001172.2 AP001178.1 AP001180.2 AP001189.4 AP001189.5 AP001267.1 AP001267.2 AP001267.4 AP001269.4 AP001412.1 AP001432.1 AP001437.1 AP001453.1 AP001469.3 AP001496.2 AP001972.4 AP002478.2 AP002761.4 AP002856.2 AP003031.1 AP003068.1 AP003068.3 AP003119.3 AP003174.1 AP003419.2
AP003419.3 AP004609.1 AP004609.3 AP005137.2 AP005202.1 AP005329.3 AP006287.2 AP006621.1 AP1AR AP1B1 AP1G1 AP1G2 AP1M1 AP1S1 AP1S2 AP1S3 AP2A1 AP2A2 AP2B1 AP2M1 AP2S1 AP3B1 AP3B2 AP3D1 AP3M2
AP3S2 AP4B1 AP4E1 AP4M1 AP4S1 AP5B1 AP5M1 AP5S1 AP5Z1 APAF1 APBA1 APBA3 APBB1 APBB1IP APBB2 APBB3 APC APC2 APEH APELA APEX1 APEX2 APH1A APH1B API5
APIP APLF APLP2 APMAP APOB APOBEC3B APOBEC3H APOBR APOC2 APOC3 APOE APOL2 APOL3 APOLD1 APOO APOOL APP APP-DT APPBP2 APPL1 APPL2 APRT APTR APTX AQP10
AQP11 AQP3 AQP5 AQP5-AS1 AQP6 AQR ARAF ARAP1 ARAP2-AS1 ARAP3 ARB2A ARCN1 AREG AREL1 ARF1 ARF3 ARF4 ARF5 ARFGAP1 ARFGAP2 ARFGAP3 ARFGEF1 ARFGEF1-DT ARFIP1 ARFIP2
ARFRP1 ARG2 ARHGAP1 ARHGAP11A ARHGAP11B-DT ARHGAP12 ARHGAP15 ARHGAP18 ARHGAP19 ARHGAP19-SLIT1 ARHGAP22 ARHGAP23 ARHGAP24 ARHGAP26 ARHGAP27 ARHGAP28 ARHGAP29 ARHGAP29-AS1 ARHGAP31 ARHGAP31-AS1 ARHGAP33 ARHGAP4 ARHGAP40 ARHGAP42 ARHGAP45
ARHGAP5 ARHGDIA ARHGDIB ARHGEF1 ARHGEF10 ARHGEF10L ARHGEF11 ARHGEF12 ARHGEF16 ARHGEF17 ARHGEF18 ARHGEF19 ARHGEF2 ARHGEF2-AS1 ARHGEF2-AS2 ARHGEF25 ARHGEF28 ARHGEF3 ARHGEF33 ARHGEF37 ARHGEF39 ARHGEF4 ARHGEF7 ARHGEF9 ARID1A
ARID1B ARID2 ARID3A ARID3B ARID4A ARID4B ARID5A ARID5B ARIH1 ARIH2 ARK2N ARL1 ARL10 ARL11 ARL13B ARL14EP ARL15 ARL16 ARL17B ARL2 ARL2-SNX15 ARL2BP ARL3 ARL4A ARL4D
ARL5A ARL5B ARL6 ARL6IP1 ARL6IP4 ARL6IP5 ARL6IP6 ARL8A ARL8B ARLNC1 ARMC1 ARMC10 ARMC2 ARMC5 ARMC6 ARMC7 ARMC9 ARMCX3 ARMCX5 ARMCX5-GPRASP2 ARMCX6 ARMH1 ARMH3 ARMH4 ARNT
ARNT2 ARNT2-DT ARPC1A ARPC1B ARPC2 ARPC3 ARPC4 ARPC4-TTLL3 ARPC5 ARPC5L ARPP19 ARRB1 ARRB2 ARRDC1 ARRDC1-AS1 ARRDC2 ARRDC3 ARRDC3-AS1 ARRDC4 ARSD ARSG ARSJ ARSK ARTN ARV1
ARVCF ARX ASAH1 ASAH2B ASAP1 ASAP2 ASB1 ASB13 ASB16-AS1 ASB6 ASB7 ASB8 ASCC1 ASCC2 ASCC3 ASF1A ASF1B ASGR1 ASH1L ASH2L ASIC1 ASIC3 ASL ASNS ASNSD1
ASPDH ASPG ASPH ASPHD1 ASPM ASPSCR1 ASS1 ASTE1 ASTN2 ASXL1 ASXL3 ATAD1 ATAD2 ATAD2B ATAD3A ATAD3B ATAD5 ATAT1 ATCAY ATE1 ATF1 ATF2 ATF3 ATF4 ATF5
ATF6 ATF6-DT ATF6B ATF7 ATF7-NPFF ATF7IP ATF7IP2 ATG10 ATG101 ATG13 ATG14 ATG16L1 ATG16L2 ATG2A ATG3 ATG4A ATG4B ATG4C ATG5 ATG7 ATG9A ATG9B ATIC ATL1 ATL2
ATL3 ATM ATMIN ATN1 ATOH1 ATOSA ATOSB ATP10D ATP11A ATP11B ATP11C ATP13A1 ATP13A2 ATP13A3 ATP13A4 ATP1A1 ATP1A1-AS1 ATP1A3 ATP1B1 ATP1B3 ATP23 ATP2A1 ATP2A1-AS1 ATP2A2 ATP2B1
ATP2B1-AS1 ATP2B4 ATP2C1 ATP4A ATP5F1A ATP5F1B ATP5F1C ATP5F1D ATP5F1E ATP5IF1 ATP5MC1 ATP5MC2 ATP5MC3 ATP5ME ATP5MF ATP5MF-PTCD1 ATP5MG ATP5MJ ATP5MK ATP5PB ATP5PD ATP5PF ATP5PO ATP6AP1 ATP6AP1-DT
ATP6AP2 ATP6V0A1 ATP6V0A2 ATP6V0B ATP6V0C ATP6V0CP3 ATP6V0D1 ATP6V0D1-DT ATP6V0E1 ATP6V1A ATP6V1B2 ATP6V1C1 ATP6V1D ATP6V1E1 ATP6V1E2 ATP6V1F ATP6V1G1 ATP6V1G2 ATP6V1G2-DDX39B ATP6V1H ATP7A ATP7B ATP8A1 ATP8B1-AS1 ATP8B3
ATP9B ATPAF1 ATPAF2 ATPSCKMT ATR ATRAID ATRN ATRNL1 ATRX ATXN1 ATXN10 ATXN1L ATXN2 ATXN2-AS ATXN2L ATXN3 ATXN7L1 ATXN7L2 ATXN7L3 ATXN7L3B AUNIP AUP1 AURKA AURKAIP1 AURKB
AUTS2 AVEN AVIL AVL9 AVPI1 AXDND1 AXIN1 AXL AZI2 AZIN1 AZIN2 B2M B3GALNT2 B3GALT1-AS1 B3GALT4 B3GALT6 B3GALT9 B3GAT3 B3GLCT B3GNT2 B3GNT6 B4GALT1 B4GALT2 B4GALT3 B4GALT4
B4GALT5 B4GALT6 B4GALT7 B4GAT1 B4GAT1-DT B9D1 B9D2 BAALC BABAM1 BABAM2 BACC1 BACE1 BACE2 BAD BAG1 BAG2 BAG3 BAG5 BAG6 BAHCC1 BAHD1 BAIAP2 BAIAP2-DT BAIAP2L1 BAIAP3
BAK1 BAMBI BANF1 BANK1 BANP BAP1 BARD1 BARHL1 BASP1 BASP1-AS1 BATF3 BAX BAZ1A BAZ1A-AS1 BAZ1B BAZ2A BAZ2B BBC3 BBIP1 BBLN BBOF1 BBS1 BBS10 BBS12 BBS2
BBS4 BBS5 BBS7 BBS7-DT BBX BCAM BCAN-AS2 BCAP29 BCAP31 BCAR1 BCAR3 BCAS2 BCAS3 BCAS4 BCAT1 BCAT2 BCDIN3D BCDIN3D-AS1 BCHE BCKDHB BCKDK BCL10 BCL2 BCL2A1 BCL2L1
BCL2L10 BCL2L11 BCL2L12 BCL2L13 BCL2L2 BCL2L2-PABPN1 BCL3 BCL6 BCL6B BCL7A BCL7B BCL7C BCL9 BCL9L BCLAF1 BCO2 BCOR BCORL1 BCR BCRP8 BCS1L BDH1 BDH2 BDKRB2 BDNF-AS
BDP1 BECN1 BEGAIN BEND3 BEND4 BEND6 BEST1 BEST3 BET1 BET1L BEX1 BEX3 BFAR BFSP1 BFSP2 BHLHE40 BHLHE40-AS1 BICD1 BICD2 BICDL1 BICRA BICRA-AS2 BICRAL BID BIN1
BIN3 BIRC2 BIRC5 BIRC6 BIVM BKGD BLCAP BLM BLMH BLOC1S1 BLOC1S3 BLOC1S5 BLOC1S5-TXNDC5 BLOC1S6 BLTP1 BLTP2 BLTP3B BLTP3B-DT BLVRA BLVRB BLZF1 BMAL1 BMERB1 BMF BMI1
BMP1 BMP2 BMP2K BMP2K-DT BMP4 BMP6 BMP7 BMP8A BMP8B BMPER BMPR1A BMPR1B BMPR2 BMS1 BMS1P4 BMS1P4-AGAP5 BNC2 BNIP1 BNIP2 BNIP3 BNIP3L BOD1 BOD1L1 BOLA1 BOLA3
BOLA3-DT BOP1 BORA BORCS5 BORCS7 BORCS8 BPGM BPHL BPNT1 BPNT2 BPTF BRAF BRAP BRCA1 BRCA2 BRCC3 BRD1 BRD10 BRD2 BRD3 BRD3OS BRD4 BRD7 BRD8 BRD9
BRF1 BRF2 BRI3 BRI3BP BRINP1 BRINP2 BRIP1 BRIX1 BRK1 BRME1 BRMS1 BRMS1L BROX BRPF1 BRPF3 BRSK1 BRSK2 BRWD1 BRWD3 BSCL2 BSDC1 BSG BTAF1 BTBD1 BTBD10
BTBD16 BTBD19 BTBD2 BTBD3 BTBD7 BTC BTD BTF3 BTF3L4 BTG1 BTG2 BTG2-DT BTK BTN2A1 BTN2A2 BTN2A3P BTN3A1 BTNL12P BTRC BUB1 BUB1B BUB3 BUD13 BUD13-DT BUD23
BUD31 BX284668.6 BX323046.1 BX539320.1 BZW1 BZW1-AS1 C10orf143 C10orf88 C10orf88B C10orf95-AS1 C11orf21 C11orf24 C11orf58 C11orf65 C11orf68 C11orf71 C11orf86 C11orf91 C11orf97 C11orf98 C12orf42 C12orf43 C12orf57 C12orf60 C12orf75
C12orf76 C14orf119 C14orf180 C14orf39 C14orf93 C15orf40 C15orf61 C16orf46 C16orf86 C16orf95 C16orf95-DT C17orf100 C17orf114 C17orf58 C17orf67 C17orf75 C18orf32 C18orf54 C19orf12 C19orf25 C19orf33 C19orf38 C19orf44 C19orf47 C19orf48P
C19orf53 C19orf73 C19orf81 C19orf84 C1D C1GALT1C1 C1GALT1C1L C1orf105 C1orf159 C1orf167 C1orf174 C1orf216 C1orf220 C1orf226 C1orf35 C1orf50 C1orf52 C1orf53 C1orf56 C1orf74 C1QBP C1QL1 C1QL4 C1QTNF1 C1QTNF1-AS1
C1QTNF6 C1RL C1RL-AS1 C1S C2 C20orf204 C20orf96 C21orf58 C22orf23 C22orf39 C22orf46P C2CD2 C2CD2L C2CD3 C2CD4B C2CD5 C2orf15 C2orf42 C2orf68 C2orf69 C2orf76 C2orf92 C3 C3orf18 C3orf38
C3orf52 C3orf62 C3orf85 C3orf86P C4BPB C4orf33 C4orf36 C4orf46 C5AR1 C5orf15 C5orf22 C5orf24 C5orf34 C5orf46 C5orf47 C5orf58 C5orf63 C6orf120 C6orf136 C6orf47 C6orf52 C6orf58 C6orf62 C6orf89 C7orf25
C7orf57 C8G C8orf33 C8orf44 C8orf76 C8orf82 C9 C9orf163 C9orf40 C9orf43 C9orf72 C9orf78 C9orf85 CA11 CA12 CA2 CA5B CA5BP1 CA9 CAAP1 CAB39 CAB39L CABIN1 CABLES1 CABLES2
CABP1 CABYR CACNA1G CACNA2D4 CACNB1 CACNB2 CACNB3 CACNG6 CACTIN CACTIN-AS1 CACUL1 CACYBP CAD CADM2 CADPS2 CAGE1 CALB1 CALB2 CALCOCO1 CALCOCO2 CALCRL CALD1 CALHM3 CALM1 CALM2
CALM3 CALML4 CALR CALR3 CALU CAMK2A CAMK2B CAMK2D CAMK2G CAMK2N1 CAMK2N2 CAMK4 CAMKK1 CAMLG CAMSAP1 CAMSAP2 CAMSAP3 CAMTA1 CAMTA2 CAND1 CAND2 CANT1 CANX CAP1 CAP1P2
CAPG CAPN1 CAPN1-AS1 CAPN10 CAPN10-DT CAPN15 CAPN2 CAPN3 CAPN5 CAPN7 CAPNS1 CAPRIN1 CAPRIN2 CAPS2 CAPSL CAPSL-DT CAPZA1 CAPZA2 CAPZB CARD19 CARD8 CARF CARHSP1 CARHSP1-DT CARM1
CARMIL1 CARMIL3 CARNMT1 CARS1 CARS2 CASC11 CASC2 CASC3 CASD1 CASK CASKIN2 CASP2 CASP3 CASP6 CASP7 CASP8AP2 CASP9 CAST CASTOR1 CASTOR2 CASTOR3P CASZ1 CAT CATSPER2P1 CATSPERD
CATSPERE CATSPERG CAV1 CAV2 CAV2-DT CAVIN1 CAVIN3 CBFA2T2 CBFA2T3 CBFB CBL CBLB CBLC CBLL1 CBLL1-AS1 CBLN2 CBLN3 CBR1 CBR3-AS1 CBR4 CBX1 CBX2 CBX3 CBX3P2 CBX4
CBX5 CBX7 CBX8 CBY1 CC2D1A CC2D1B CCAR1 CCAR2 CCDC102B CCDC106 CCDC107 CCDC117 CCDC12 CCDC121 CCDC122 CCDC124 CCDC125 CCDC126 CCDC127 CCDC13 CCDC134 CCDC137 CCDC138 CCDC14 CCDC141
CCDC142 CCDC146 CCDC148 CCDC149 CCDC15 CCDC150 CCDC152 CCDC157 CCDC159 CCDC163 CCDC167 CCDC169 CCDC169-SOHLH2 CCDC171 CCDC174 CCDC175 CCDC18 CCDC181 CCDC186 CCDC191 CCDC192 CCDC194 CCDC22 CCDC24 CCDC25
CCDC28A CCDC28A-AS1 CCDC3 CCDC30 CCDC32 CCDC33 CCDC34 CCDC38 CCDC40 CCDC43 CCDC47 CCDC51 CCDC57 CCDC59 CCDC6 CCDC60 CCDC61 CCDC66 CCDC68 CCDC69 CCDC7 CCDC71 CCDC71L CCDC77 CCDC8
CCDC82 CCDC83 CCDC85A CCDC85C CCDC86 CCDC88A CCDC88B CCDC88C CCDC9 CCDC90B CCDC91 CCDC92B CCDC97 CCDC9B CCHCR1 CCL25 CCL3 CCL3-AS1 CCL3L3 CCL4 CCL5 CCM2 CCN1 CCN2 CCN3
CCN5 CCNA2 CCNB1 CCNB1IP1 CCNB2 CCNC CCND1 CCND2 CCND3 CCNDBP1 CCNE1 CCNE2 CCNF CCNG1 CCNG2 CCNH CCNI CCNJ CCNJL CCNK CCNL1 CCNL2 CCNO CCNO-DT CCNP
CCNQ CCNT1 CCNT2 CCNY CCNYL1 CCNYL2 CCP110 CCPG1 CCR1 CCR10 CCR5AS CCR6 CCR7 CCRL2 CCSAP CCSER1 CCSER2 CCT2 CCT3 CCT4 CCT5 CCT6A CCT6B CCT6P1 CCT6P3
CCT7 CCT8 CCZ1 CCZ1B CCZ1P1 CD101-AS1 CD151 CD163L1 CD164 CD22 CD226 CD244 CD248 CD274 CD276 CD28 CD2AP CD2BP2 CD300LG CD320 CD36 CD37 CD38 CD46 CD46P1
CD53 CD55 CD58 CD59 CD63 CD63-AS1 CD68 CD70 CD72 CD74 CD79A CD79B CD80 CD81 CD82 CD83 CD8A CD99 CD99L2 CD99P1 CDADC1 CDAN1 CDC123 CDC14A CDC14B
CDC16 CDC20 CDC20-DT CDC23 CDC25A CDC25B CDC25C CDC26 CDC27 CDC34 CDC37 CDC37L1 CDC37L1-DT CDC40 CDC42 CDC42BPA CDC42BPB CDC42EP1 CDC42EP2 CDC42EP3 CDC42EP4 CDC42SE1 CDC42SE2 CDC45 CDC50A
CDC50B CDC5L CDC6 CDC7 CDC73 CDCA2 CDCA3 CDCA4 CDCA5 CDCA7 CDCA7L CDCA8 CDCP1 CDH1 CDH10 CDH11 CDH13 CDH13-AS2 CDH15 CDH23 CDH24 CDH8 CDHR3 CDIN1 CDIP1
CDIPT CDIPTOSP CDK1 CDK11A CDK11B CDK12 CDK13 CDK14 CDK16 CDK17 CDK18 CDK19 CDK2 CDK20 CDK2AP1 CDK2AP2 CDK4 CDK5 CDK5R1 CDK5R2 CDK5RAP1 CDK5RAP2 CDK5RAP3 CDK6 CDK6-AS1
CDK8 CDK9 CDKAL1 CDKL1 CDKL2 CDKL3 CDKL4 CDKL5 CDKN1A CDKN1B CDKN1C CDKN2A CDKN2AIP CDKN2B CDKN2B-AS1 CDKN2C CDKN2D CDKN3 CDNF CDON CDPF1 CDR2 CDR2-DT CDR2L CDS2
CDT1 CDV3 CDYL CDYL-AS1 CDYL2 CEBPA CEBPA-DT CEBPB CEBPB-AS1 CEBPG CEBPZ CECR2 CELF1 CELF2 CELF3 CELF6 CELSR3 CEMIP2 CEMP1 CENATAC CEND1 CENPA CENPB CENPBD1P CENPC
CENPE CENPF CENPH CENPI CENPK CENPL CENPM CENPN CENPO CENPP CENPQ CENPS CENPS-CORT CENPT CENPU CENPV CENPVL3 CENPW CENPX CEP104 CEP112 CEP120 CEP126 CEP128 CEP131
CEP135 CEP152 CEP162 CEP164 CEP170 CEP170B CEP19 CEP192 CEP20 CEP290 CEP295 CEP350 CEP41 CEP43 CEP44 CEP55 CEP57 CEP57L1 CEP63 CEP68 CEP70 CEP72 CEP76 CEP78 CEP83
CEP83-DT CEP85 CEP89 CEP95 CEPT1 CERCAM CERKL CERS2 CERS4 CERS5 CERS6 CERT1 CES2 CES3 CES5A CETN2 CETN3 CETN3-AS1 CFAP107 CFAP119 CFAP144 CFAP161 CFAP184 CFAP20 CFAP206
CFAP20DC CFAP210 CFAP251 CFAP263 CFAP276 CFAP298 CFAP298-TCP10L CFAP36 CFAP410 CFAP418 CFAP43 CFAP46 CFAP47 CFAP52 CFAP53 CFAP54 CFAP57 CFAP61 CFAP65 CFAP68 CFAP69 CFAP69P1 CFAP70 CFAP74 CFAP91
CFAP95 CFAP95-DT CFAP96 CFAP97 CFAP99 CFB CFD CFDP1 CFL1 CFL1P1 CFL2 CFLAR CFLAR-AS1 CGB1 CGB2 CGB7 CGGBP1 CGN CGRRF1 CHAC1 CHAC2 CHAF1A CHAF1B CHAMP1 CHCHD1
CHCHD10 CHCHD2 CHCHD2P1 CHCHD3 CHCHD4 CHCHD5 CHCHD6 CHCHD7 CHCT1 CHD1 CHD1L CHD2 CHD3 CHD4 CHD6 CHD7 CHD8 CHD9 CHD9NB CHEK1 CHEK2 CHERP CHFR CHGB CHIC2
CHID1 CHILL1 CHIT1 CHKA CHKB CHKB-CPT1B CHKB-DT CHLSN CHM CHML CHMP1A CHMP1B CHMP2A CHMP2B CHMP3 CHMP4A CHMP4B CHMP4C CHMP5 CHMP6 CHMP7 CHN1 CHN2 CHORDC1 CHP1
CHPF CHPF2 CHPT1 CHRAC1 CHRM1-AS1 CHRM3 CHRNA1 CHRNA2 CHRNA5 CHRNA7 CHRNA9 CHRNB1 CHRNB2 CHRNB4 CHROMR CHST10 CHST11 CHST12 CHST13 CHST15 CHST2 CHSY1 CHTF18 CHTF8 CHTOP
CHUK CHURC1 CHURC1-FNTB CIAO1 CIAO2A CIAO2B CIAO3 CIAPIN1 CIB1 CIB2 CIB4 CIC CIDECP1 CIITA CILP CIMAP1B CIMAP1C CIMIP5 CINP CIP2A CIPC CIRBP CIRSR CISD1 CISD2
CISD3 CISH CIT CITED2 CITED4 CIZ1 CKAP2 CKAP2-DT CKAP2L CKAP5 CKB CKLF CKLF-CMTM1 CKM CKMT2-AS1 CKS1B CKS2 CLASP1 CLASP2 CLASRP CLBA1 CLCC1 CLCF1 CLCN2 CLCN3
CLCN4 CLCN5 CLCN6 CLCN7 CLCNKB CLDN1 CLDN12 CLDN14 CLDN16 CLDN4 CLDN6 CLDN7 CLDND1 CLDND2 CLEC16A CLEC2D CLEC7A CLGN CLHC1 CLIC1 CLIC3 CLIC4 CLINT1 CLIP1 CLIP2
CLK1 CLK2 CLK3 CLK4 CLN3 CLN5 CLN6 CLN8 CLN8-AS1 CLNS1A CLOCK CLP1 CLPB CLPP CLPTM1 CLPTM1L CLPX CLSPN CLSTN1 CLSTN3 CLTA CLTB CLTC CLTCL1 CLU
CLUH CLUHP3 CLVS2 CLXN CLYBL CMAS CMBL CMC2 CMC4 CMIP CMPK1 CMPK2 CMTM3 CMTM4 CMTR1 CMTR2 CNBD2 CNBP CNDP2 CNEP1R1 CNGA1 CNGA4 CNIH1 CNIH2 CNIH3
CNIH4 CNN2 CNN3 CNNM2 CNNM3 CNNM4 CNOT1 CNOT10 CNOT11 CNOT12 CNOT2 CNOT3 CNOT4 CNOT6 CNOT6L CNOT7 CNOT8 CNOT9 CNP CNPPD1 CNPY2 CNST CNTD1 CNTFR CNTFR-AS1
CNTLN CNTN1 CNTN2 CNTNAP1 CNTNAP2 CNTRL CNTROB COA1 COA3 COA4 COA5 COA6 COA6-AS1 COA7 COA8 COASY COBL COBLL1 COG1 COG2 COG3 COG5 COG6 COG7 COG8
COIL COL12A1 COL13A1 COL14A1 COL16A1 COL19A1 COL1A1 COL20A1 COL27A1 COL4A1 COL4A2 COL4A5 COL4A6 COL5A1 COL6A2 COL6A4P1 COL7A1 COL9A2 COLEC11 COLGALT1 COMMD1 COMMD10 COMMD2 COMMD3 COMMD3-BMI1
COMMD4 COMMD5 COMMD6 COMMD8 COMMD9 COMT COMTD1 COP1 COPA COPB1 COPB2 COPB2-DT COPE COPG2 COPRS COPS2 COPS3 COPS4 COPS5 COPS6 COPS7A COPS7B COPS8 COPS8-DT COPS9
COPZ1 COQ10A COQ10B COQ2 COQ3 COQ4 COQ5 COQ6 COQ7 COQ7-DT COQ8A COQ8B COQ9 CORO1A CORO1B CORO1C CORO2A CORO6 CORO7 CORO7-PAM16 COSMOC COTL1 COX10 COX10-DT COX11
COX14 COX15 COX16 COX17 COX18 COX19 COX20 COX4I1 COX5A COX5B COX6A1 COX6B1 COX6B2 COX6C COX6CP18 COX6CP5 COX7A2 COX7A2L COX7B COX7C COX8A COXFA4L3 CP CPAMD8 CPAP
CPB2-AS1 CPD CPE CPEB1 CPEB1-AS1 CPEB2 CPEB2-DT CPEB3 CPEB4 CPED1 CPLX1 CPLX2 CPNE1 CPNE4 CPNE7 CPNE8 CPOX CPPED1 CPS1 CPSF1 CPSF2 CPSF3 CPSF4 CPSF6 CPSF7
CPT1A CPT1C CPT2 CPTP CR1L CRACDL CRACR2A CRACR2B CRADD CRAMP1 CRAT CRB1 CRB2 CRBN CRCP CREB1 CREB3 CREB3L1 CREB3L2 CREB3L3 CREB3L4 CREB5 CREBBP CREBL2 CREBRF
CREBZF CREG1 CRELD1 CRELD2 CREM CRHR1 CRIM1 CRIM1-DT CRIP1 CRIP2 CRIPT CRIPTO CRISPLD1 CRK CRKL CRLF1 CRLF2 CRLF3 CRLS1 CRMP1 CRNKL1 CROCC CROCCP2 CROCCP3 CROT
CRTC1 CRTC2 CRTC3 CRTC3-AS1 CRY1 CRY2 CRYAB CRYBB2P1 CRYBG1 CRYBG2 CRYBG3 CRYGN CRYM CRYZ CRYZL1 CS CSAD CSAG1 CSAG4 CSDE1 CSE1L CSE1L-DT CSF1 CSF2RA CSGALNACT1-AS1
CSGALNACT2 CSGALNACT2-DT CSHL1 CSK CSKMT CSNK1A1 CSNK1D CSNK1E CSNK1G1 CSNK1G2 CSNK1G3 CSNK2A1 CSNK2A2 CSNK2B CSPG4 CSPP1 CSRNP1 CSRNP2 CSRNP3 CSRP1 CSRP1-AS1 CSRP2 CST3 CST9 CSTF1
CSTF2 CSTF2T CSTF3 CSTF3-DT CSTPP1 CT62 CT66 CT75 CT83 CTB-30L5.1 CTBP1 CTBP1-DT CTBP2 CTBS CTC1 CTCF CTCFL CTDNEP1 CTDP1 CTDP1-DT CTDSP1 CTDSP2 CTDSPL2 CTF1 CTH
